microRNA set: TARS
Species: Homo sapiens
Database: miEAA, miRTarBase mature

microRNAs (17):
- hsa-let-7a-5p
- hsa-miR-1253
- hsa-miR-191-5p
- hsa-miR-3065-3p
- hsa-miR-3921
- hsa-miR-4251
- hsa-miR-4267
- hsa-miR-4329
- hsa-miR-4653-5p
- hsa-miR-4786-3p
- hsa-miR-500b-3p
- hsa-miR-6761-5p
- hsa-miR-6770-5p
- hsa-miR-6780a-3p
- hsa-miR-6858-3p
- hsa-miR-6871-3p
- hsa-miR-877-3p
